# FG syndrome 1

Organism: Homo sapiens
Source: GenCC gene-disease validity submissions

Genes (1):
- MED12 (mediator complex subunit 12): strong (x-linked, Labcorp Genetics (formerly Invitae)) PMID:16691600 PMID:17334363; supportive (x-linked, Orphanet) PMID:17334363 PMID:20301719; definitive (x-linked, G2P) PMID:17334363 PMID:18973276

Identifier: MONDO:0010590
